Organism: Homo sapiens
Source: Harmonizome dataset Rummagene Transcription Factor Associations 2026
Set type: transcription factor
Association: gene-transcription factor associations from automated text-mining of biomedical literature
Measurement: association by text-mining

Genes (46):
NUB1, DUSP1, NCBP2, RPL7L1, CFL2, DNMT3B, KCNH7, AFF4, SAT2, USP44, MKKS, KLHL42, FBN2, COQ3, PTPRM, SAMD5, MDM4, NDRG3, PDLIM2, NECTIN2, GLMN, GNPAT, DNAH3, LAMA4, SIPA1L2,
PGD, POLR2A, RFX7, ATP5MK, SERPINE2, IGSF11, FAM204A, CXorf38, SNX12, ANTXR2, PSMB10, STAM, CAPRIN2, CLSTN3, RAB23, ARRDC3, CNIH4, IFTAP, CDC14A, CCNB3, C4A

Gene list: PMC11462941-CAS-115-2947-s001.pdf-88-SOX21_SOX21
Study: PMC11462941
